Organism: Homo sapiens
Source: Harmonizome
Gene-disease associations curated from genetic association studies

APC (diet lifestyle and risk of colon cancer; disease cluster belonging to disease group cancer (Genetic Association Database))
ACE (hypertension; retinal diseases; disease cluster belonging to disease group cardiovascular (Genetic Association Database))
CTLA4, FOXP3, HAVCR1 (hay fever; rhinitis, allergic, perennial; rhinitis, allergic, seasonal; disease cluster belonging to disease group immune (Genetic Association Database))
SERPINE1 (asthma; emphysema; disease cluster belonging to disease group immune (Genetic Association Database))
SULT1A1 (sulfotransferases enzyme activity; disease cluster belonging to disease group metabolic (Genetic Association Database))
INSR, LIPC (triglycerides; insulin; disease cluster belonging to disease group metabolic (Genetic Association Database))
G6PD (favism; glucosephosphate dehydrogenase deficiency; disease cluster belonging to disease group unknown (Genetic Association Database))
NOS2 (nephropathy, diabetic; retinopathy, diabetic; neuropathy, diabetic; microalbuminuria, diabetic; disease cluster belonging to disease group metabolic (Genetic Association Database))
INSR, IRS1 (insulin; polycystic ovary syndrome; disease cluster belonging to disease group metabolic (Genetic Association Database))
AMY2A, C3, CFB, CP, GC, TF (alzheimer's disease; parkinson's disease; insulin; lung function; depression; longevity; disease cluster belonging to disease group neurological (Genetic Association Database))
APOH (reduced gene expression and lower plasma levels of beta2-glycoprotein i; disease cluster belonging to disease group other (Genetic Association Database))
F2 (activated protein c resistance; complication, cardiovascular pregnancy; pregnancy complications, cardiovascular; puerperal disorders; thrombophilia; venous thrombosis; disease cluster belonging to disease group cardiovascular (Genetic Association Database))
KCNN3 (atrioventricular block; myotonic dystrophy; disease cluster belonging to disease group cardiovascular (Genetic Association Database))
ESR2 (glaucoma, open-angle; low tension glaucoma; disease cluster belonging to disease group vision (Genetic Association Database))
MT-ND2 (mitochondrial diseases; nerve degeneration; presbycusis; disease cluster belonging to disease group unknown (Genetic Association Database))
BDNF (brain morphology; disease cluster belonging to disease group neurological (Genetic Association Database))
PALB2 (breast neoplasms; pancreatic neoplasms; disease cluster belonging to disease group cancer (Genetic Association Database))
CTLA4, HLA-DQB1, HLA-DRB1 (diabetes, type 1; thyroid disease, autoimmune; disease cluster belonging to disease group immune (Genetic Association Database))
APOE, CHRFAM7A (alzheimer disease; dementia; dementia, vascular; lewy body disease; pick disease of the brain; disease cluster belonging to disease group neurological (Genetic Association Database))
APOA4 (serum triglyceride level; disease cluster belonging to disease group metabolic (Genetic Association Database))
APOE (brain edema; brain injuries; cerebral hemorrhage, traumatic; skull fractures; traumatic cerebral hemorrhage; disease cluster belonging to disease group neurological (Genetic Association Database))
F5 (complication, cardiovascular pregnancy; pregnancy complications, cardiovascular; pulmonary embolism; pulmonary embolisms; recurrence; venous thrombosis; disease cluster belonging to disease group cardiovascular (Genetic Association Database))
CDKN2A, MC1R (melanoma, amelanotic; skin neoplasms; disease cluster belonging to disease group cancer (Genetic Association Database))
TGFB1 (eclampsia; pre-eclampsia; syndrome; disease cluster belonging to disease group reproduction (Genetic Association Database))
HLA-DQB1 (drug hypersensitivity; asthma; rhinosinuitis, allergic fungal; sinusitis; disease cluster belonging to disease group metabolic (Genetic Association Database))
SMN1, SMN2 (muscular atrophy, spinal; spinal muscular atrophies of childhood; spinal muscular atrophy; disease cluster belonging to disease group unknown (Genetic Association Database))
HLA-A, HLA-B (common variable immunodeficiency; igg deficiency; disease cluster belonging to disease group immune (Genetic Association Database))
APOA1 (diabetes, type 2; cardiovascular disease; disease cluster belonging to disease group metabolic (Genetic Association Database))
IL1A (acute coronary syndrome; alveolar bone loss; angina pectoris; disease susceptibility; periodontitis; disease cluster belonging to disease group cardiovascular (Genetic Association Database))
KRIT1 (cerebral cavernous malformations; disease cluster belonging to disease group cardiovascular (Genetic Association Database))

Collection: GAD Gene-Disease Associations
